# NONMMUG009814

Organism: Mus musculus
Source: miEAA, NPInter precursor

microRNAs (2):
mmu-mir-208b mmu-mir-224
